Organism: Caenorhabditis elegans
Source: WormEnrichr library RNAi Phenotypes WormBase 2018
Set type: genes associated with a phenotype

Genes (12):
- cye-1 (G1/S-specific cyclin-E)
- cyp-31A2 (CYtochrome P450 family)
- cyp-31A3 (CYtochrome P450 family)
- cyp-31A5 (CYtochrome P450 family)
- dao-5 (Nucleolar protein dao-5)
- dli-1 (Dynein light intermediate chain)
- let-99 (Protein let-99)
- mex-6 (Zinc finger protein mex-6)
- npp-1 (Nucleoporin Nup54 alpha-helical domain-containing protein)
- rfc-3 (Replication factor C subunit 3)
- rsa-1 (Serine/threonine-protein phosphatase 2A regulatory subunit rsa-1)
- smc-4 (Structural maintenance of chromosomes protein 4)

Gene set: P2 EMS synchronous division early emb WBPhenotype:0001125
